Organism: Caenorhabditis elegans
Source: Gene Ontology annotations
Aspect: cellular component
Evidence codes: EXP inferred from experiment; IBA biological aspect of ancestor; IDA direct assay; IEA electronic annotation; ISS sequence or structural similarity

Genes annotated directly (31):
- asm-1 (Sphingomyelin phosphodiesterase 1): is active in, IBA | located in, IDA PMID:20921409
- exc-4 (Chloride intracellular channel exc-4): located in, IDA PMID:16737711
- vps-39 (CNH domain-containing protein;Vacuolar protein sorting-associated protein 39 homolog): located in, ISS; IEA
- lipl-5 (Lipase lipl-5): located in, IDA PMID:31340142
- cpr-6 (Cathepsin B-like cysteine proteinase 6): is active in, IBA | located in, IDA PMID:20921409
- cdr-4 (CaDmium Responsive): located in, IDA PMID:18177893
- lipl-1 (Lipase lipl-1): located in, IDA PMID:23604316
- arl-8 (ADP-ribosylation factor-like protein 8B): located in, IDA PMID:20484575
- aagr-1 (P-type domain-containing protein): located in, ISS PMID:20349118
- cima-1 (Major facilitator superfamily (MFS) profile domain-containing protein): located in, IDA PMID:23870123
- chup-1 (Cholesterol uptake protein 1): is active in, IBA | located in, IDA PMID:22479487
- mel-26 (Protein maternal effect lethal 26;Protein roadkill): colocalizes with, ISS
- nuc-1 (Deoxyribonuclease-2): located in, IDA PMID:20921409
- rab-7 (Ras-related protein Rab-7a): is active in, IBA | located in, IDA PMID:16801682; IDA PMID:20921409
- Y55D5A.3 (N-acylethanolamine-hydrolyzing acid amidase subunit beta): located in, IEA; ISS
- rnst-2 (Ribonuclease T2 protein rnst-2): located in, EXP PMID:30102152; IEA
- ppt-1 (Palmitoyl-protein thioesterase 1): is active in, IBA | located in, ISS PMID:15672447
- cpl-1 (Cathepsin L-like): located in, EXP PMID:22768338; EXP PMID:24829385; IEA
- lipl-3 (Lipase lipl-3): located in, IDA PMID:23604316
- exl-1 (Chloride intracellular channel exl-1): located in, IDA PMID:16737711
- cdr-1 (CaDmium Responsive): located in, IDA (part of intestinal cell) PMID:12189149
- aagr-3 (Glucosidase II subunit alpha): located in, ISS PMID:20349118
- lipl-4 (Lipase lipl-4): located in, IDA PMID:25554789
- lbp-8 (Fatty acid-binding protein homolog 8): located in, IDA PMID:25554789; IEA
- kcmf-1 (Drought induced 19 protein type zinc-binding domain-containing protein;E3 ubiquitin-protein ligase kcmf-1;zf-Di19 domain-containing protein): located in, ISS; IEA
- ctns-1 (Cystinosin homolog): located in, IDA PMID:18351800; IDA PMID:20921409
- asp-4 (Aspartic protease 4): is active in, IBA | located in, IDA PMID:12410314; IEA
- aagr-2 (P-type domain-containing protein): located in, ISS PMID:20349118
- ncr-1 (NPC intracellular cholesterol transporter 1 homolog 1): located in, ISS PMID:9990080
- vps-33.1 (Vacuolar protein sorting-associated protein 33A): is active in, IBA | located in, EXP PMID:25273556; IEA
- asp-3 (Aspartic protease 3): is active in, IBA | located in, IDA PMID:12410314; IEA

Genes annotated directly: is active in, IBA (42):
- aman-1 (Alpha-mannosidase)
- asm-2 (Sphingomyelin phosphodiesterase 2)
- asm-3 (Putative sphingomyelin phosphodiesterase asm-3;Sphingomyelin phosphodiesterase)
- asp-12 (Peptidase A1 domain-containing protein)
- asp-13 (Peptidase A1 domain-containing protein)
- asp-14 (Peptidase A1 domain-containing protein)
- asp-15 (Peptidase A1 domain-containing protein)
- asp-16 (Peptidase A1 domain-containing protein)
- asp-17 (Aspartic protease 17)
- asp-18 (Peptidase A1 domain-containing protein)
- asp-19 (Peptidase A1 domain-containing protein)
- asp-2 (Peptidase A1 domain-containing protein)
- asp-5 (Peptidase A1 domain-containing protein)
- asp-6 (Aspartic protease 6)
- asp-7 (Peptidase A1 domain-containing protein)
- asp-8 (Peptidase A1 domain-containing protein)
- asp-9 (Peptidase A1 domain-containing protein)
- C08A9.3 (SID1 transmembrane family member 1)
- C29E4.10 (Putative galactocerebrosidase)
- C30E1.4 (SID1 transmembrane family member 1)
- cln-3.1 (Battenin)
- cln-3.2 (Battenin)
- cpr-1 (Gut-specific cysteine proteinase)
- cpr-2 (Peptidase C1A papain C-terminal domain-containing protein)
- cpr-3 (Cathepsin B-like cysteine proteinase 3)
- cpr-4 (Cathepsin B-like cysteine proteinase 4)
- cpr-5 (Cathepsin B-like cysteine proteinase 5)
- cpr-9 (Peptidase C1A papain C-terminal domain-containing protein)
- epg-5 (Ectopic P granules protein 5)
- F32H5.1 (Peptidase C1A papain C-terminal domain-containing protein)
- hrg-7 (Aspartic protease 10)
- marc-4 (RING-CH-type domain-containing protein)
- marc-5 (RING-CH-type domain-containing protein)
- pcp-1 (Putative serine protease pcp-1)
- pcp-5 (Prolyl carboxy peptidase like protein 5)
- raga-1 (GTP-binding protein)
- ragc-1 (Ras-related GTP-binding protein C)
- ril-2 (RNAi-Induced Longevity)
- sid-1 (Systemic RNA interference defective protein 1)
- vps-33.2 (Vacuolar protein sorting-associated protein 33B)
- W07B8.4 (Peptidase C1A papain C-terminal domain-containing protein)
- Y65B4A.2 (Peptidase C1A papain C-terminal domain-containing protein)

Genes annotated directly: is active in, IBA | located in, IEA (4):
- hex-1 (Beta-hexosaminidase A)
- lmtr-5 (Late endosomal/lysosomal adaptor and MAPK and MTOR activator 5)
- R04B3.2 (Glycosylasparaginase beta chain)
- asp-1 (Aspartic protease 1)

Genes annotated directly: located in, IEA (12):
asah-1, asah-2, bgal-1, C33G3.4, cup-16, eak-7, hrg-1, lmp-1, rab-30, spp-10, Y37D8A.2, Y71F9AL.10

Further genes annotated to more specific terms (73):
adm-2, arc-1, B0348.1, B0348.2, blos-8, blos-9, bus-6, C05E11.3, C08E8.1, C25E10.4, C25E10.5, C30F12.3, C49A1.10, F11G11.5, F13H10.3, F14D7.6, F16F9.1, F21F3.6, F36G3.3, F52F10.2, F58G11.4, flcn-1, gba-1, gba-2, gba-3,
gba-4, haf-4, haf-9, hpo-27, hrg-4, hrg-5, hrg-6, ilys-3, imp-1, laat-1, latd-1, lgg-1, lgmn-1, lipl-2, lmp-2, mfsd-8.1, mfsd-8.2, mfsd-8.3, mfsd-8.4, mfsd-8.5, npp-18, npp-20, nprl-3, pipp-4P, pkhm-2,
R12C12.6, sam-4, slc-17.1, srsx-34, T28C12.1, T28C12.2, vha-13, vha-16, vps-11, vps-16, vps-18, vps-41, W01B6.3, W03C9.6, Y22D7AL.15, Y37D8A.26, Y37D8A.6, Y37D8A.8, Y40H7A.11, Y41C4A.11, Y87G2A.18, Y87G2A.19, ZK1073.2

GO term: lysosome
A small lytic vacuole that has cell cycle-independent morphology found in most animal cells and that contains a variety of hydrolases, most of which have their maximal activities in the pH range 5-6. The contained enzymes display latency if properly isolated. About 40 different lysosomal hydrolases are known and lysosomes have a great variety of morphologies and functions.
Identifier: GO:0005764
Parent terms: is a lytic vacuole
Child terms with annotated genes: lysosomal membrane (79); secondary lysosome (1); endolysosome (1); lysosomal lumen (8)
